Organism: Homo sapiens
Source: DISEASES (Jensen lab), knowledge channel; confidence from 1 to 5

Genes annotated directly (3):
- NCSTN (nicastrin): confidence 5, MedlinePlus
- PSEN1 (presenilin 1): confidence 5, MedlinePlus
- PSENEN (presenilin enhancer, gamma-secretase subunit): confidence 5, MedlinePlus

Term: hidradenitis
A sweat gland disease that is characterized by inflammation of the apocrine sweat glands and has symptom erythema, edema, papules, plaques, pruritis, and pain.
Identifier: DOID:2282
Synonyms: hidrosadenitis; hydradenitis; neutrophilic eccrine hidradenitis
Parent terms: is a sweat gland disease
Child terms with annotated genes: hidradenitis suppurativa (3)
